Transcription factor: POU4F2 (POU class 4 homeobox 2)
Species: Homo sapiens
Database: TFLink, small-scale evidence

Targets (2):
- CCND1 (cyclin D1): chromatin immunoprecipitation assay, electrophoretic mobility shift assay, inferred by curator [HTRI, ReMap, TRRUST]; PMID 17637757, 29087512, 29126285, 22900683
- HSP90AA1 (heat shock protein 90 alpha family class A member 1): chromatin immunoprecipitation assay, inferred by curator [ReMap, TRRUST]; PMID 15818685, 29087512, 29126285
